cellular detoxification of aldehyde
Canis lupus familiaris, Gene Ontology annotations

Any process carried out at the cellular level that reduces or removes the toxicity of an aldehyde. These may include transport of aldehydes away from sensitive areas and to compartments or complexes whose purpose is sequestration of the toxic substance.

Identifier: GO:0110095
Parent terms: is a cellular detoxification; part of cellular response to aldehyde
Child terms with annotated genes: formaldehyde catabolic process (6); cellular detoxification of methylglyoxal (4)
Aspect: biological process
Evidence codes: IEA electronic annotation; ISS sequence or structural similarity

Genes annotated directly (4):
- ALDH1A1 (aldehyde dehydrogenase 1 family member A1): involved in, IEA
- ALDH3A1 (aldehyde dehydrogenase 3 family member A1): involved in, ISS
- RDH11 (retinol dehydrogenase 11): involved in, IEA
- RDH12 (retinol dehydrogenase 12): involved in, IEA

Further genes annotated to more specific terms (10):
A0A8I3PX46, GATD1, PNKD, ESD, ADH4, A0A8I3PNC6, A0A8I3RVG4, HAGHL, ADH5, HAGH
